# mitotic cell cycle phase transition (GO:0044772)

Organism: Caenorhabditis elegans
Source: WormEnrichr library GO Biological Process 2018
Set type: genes annotated to a Gene Ontology biological process

Genes (11):
apc-1 apc-17 cdc-25.1 cdc-25.2 cdc-25.3 cdc-25.4 cdk-1 cdk-8 cye-1 skpt-1 wts-1
